UDP-glucose 6-dehydrogenase activity (GO:0003979)
Homo sapiens, miEAA, GO Annotations indirect mature

microRNAs (60):
hsa-miR-10a-5p, hsa-miR-10b-5p, hsa-miR-1206, hsa-miR-1228-3p, hsa-miR-1285-3p, hsa-miR-149-5p, hsa-miR-155-5p, hsa-miR-15a-5p, hsa-miR-16-5p, hsa-miR-196a-3p, hsa-miR-221-5p, hsa-miR-24-3p, hsa-miR-25-3p, hsa-miR-26b-5p, hsa-miR-30a-5p, hsa-miR-3120-5p, hsa-miR-3187-5p, hsa-miR-32-5p, hsa-miR-335-5p, hsa-miR-339-5p, hsa-miR-342-3p, hsa-miR-363-3p, hsa-miR-3664-5p, hsa-miR-367-3p, hsa-miR-3672,
hsa-miR-4284, hsa-miR-4421, hsa-miR-4522, hsa-miR-4640-5p, hsa-miR-4709-5p, hsa-miR-4717-3p, hsa-miR-4726-5p, hsa-miR-4755-3p, hsa-miR-4793-3p, hsa-miR-500a-3p, hsa-miR-508-5p, hsa-miR-5189-5p, hsa-miR-5699-3p, hsa-miR-612, hsa-miR-6508-3p, hsa-miR-6510-3p, hsa-miR-6512-3p, hsa-miR-661, hsa-miR-6720-5p, hsa-miR-6732-3p, hsa-miR-6821-5p, hsa-miR-6849-3p, hsa-miR-6860, hsa-miR-6864-3p, hsa-miR-6888-3p,
hsa-miR-766-3p, hsa-miR-767-5p, hsa-miR-7703, hsa-miR-7977, hsa-miR-8073, hsa-miR-873-3p, hsa-miR-9-5p, hsa-miR-92a-3p, hsa-miR-92b-3p, hsa-miR-939-3p
